Organism: Homo sapiens
Source: miEAA, NPInter precursor

microRNAs (1):
- hsa-mir-30c-1

microRNA set: ZNF571-AS1
